Organism: Rattus norvegicus
Source: PathWhiz, Enrichment Map gene sets
Note: members projected from human orthologs

Genes (3):
- Gpi (glucose-6-phosphate isomerase)
- Gusb (glucuronidase, beta)
- Ugt8 (UDP glycosyltransferase 8)

Pathway: Mucopolysaccharidosis VII. Sly Syndrome
Identifier: PW121876
